Organism: Escherichia coli K-12
Source: Gene Ontology annotations
Aspect: molecular function
Evidence codes: EXP inferred from experiment; IBA biological aspect of ancestor; IDA direct assay; IEA electronic annotation

Genes annotated directly (1):
- msrA (methionine sulfoxide reductase A): enables, EXP PMID:10964927; IDA PMID:11677230; IEA; IBA

GO term: peptide-methionine (S)-S-oxide reductase activity
Catalysis of the reaction: L-methionyl-[protein] + [thioredoxin]-disulfide + H2O = L-methionyl-(S)-S-oxide-[protein] + [thioredoxin]-dithiol.
Identifier: GO:0008113
Synonyms: methionine sulfoxide (protein) reductase activity; peptide-methionine-(S)-S-oxide reductase activity; protein-methionine-S-oxide reductase activity
Parent terms: is a oxidoreductase activity, acting on a sulfur group of donors, disulfide as acceptor; is a catalytic activity, acting on a protein
